GO term: carboxylate reductase activity
Species: Escherichia coli K-12
Database: Gene Ontology annotations
Description: Catalysis of the reaction: an aldehyde + acceptor + H2O = a carboxylate + reduced acceptor.
Identifier: GO:0047770
Parent terms: is a oxidoreductase activity, acting on the aldehyde or oxo group of donors
Aspect: molecular function
Evidence codes: IDA direct assay; IEA electronic annotation

Genes annotated directly (3):
- paoA (aldehyde dehydrogenase, Fe-S subunit): enables, IEA
- paoB (aldehyde dehydrogenase, FAD-binding Fe-S subunit): enables, IEA
- paoC (aldehyde dehydrogenase, molybdenum cofactor-binding subunit): enables, IEA

Complexes and other annotated entities (1):
- PaoABC periplasmic aldehyde oxidoreductase: enables, IDA PMID:27622978
